late endosome membrane (GO:0031902)
Caenorhabditis elegans, WormEnrichr library GO Cellular Component GeneRIF Predicted zscore

Set type: genes predicted for the term from their co-expression with genes already linked to it

Genes (200):
aakg-4, abts-3, adah-1, adm-2, aex-3, atgp-1, B0198.3, bam-2, bar-1, bug-1, C14A4.12, C18B12.4, C18B2.4, C24A8.6, C26D10.6, C29H12.6, C32F10.4, C34F6.10, C44H9.5, camt-1, cdka-1, cest-26, ckr-2, clp-4, cpna-5,
crim-1, cyp-33C7, daf-19, daf-5, dep-1, dlk-1, dmsr-1, drap-1, egl-10, egl-15, egl-44, egl-8, exc-5, exc-7, F07H5.4, F07H5.5, F10E7.9, F18G5.6, F20D6.8, F21C10.3, F21D12.3, F25F8.1, F26F12.3, F28C1.3, F28E10.1,
F32B5.7, F35B12.10, F37A8.5, F40A3.1, F40B5.2, F42C5.9, F43G6.8, F46G10.2, F47B8.2, F47B8.3, F53C3.5, F54D1.6, fbxa-24, fbxl-1, frm-7, gid-2, gpa-7, gpcp-1, H10E21.5, hda-4, hif-1, hlh-11, hlh-30, ikb-1, ipla-2,
ipla-7, jip-1, jnk-1, jun-1, K02A6.3, K03A11.5, K05F1.6, K09F5.6, kcc-2, kin-29, klc-2, klp-4, lgc-39, lin-18, lin-59, lntl-1, lpr-2, M01H9.3, M02E1.1, M03C11.1, M163.1, mab-31, magi-1, mak-2, marc-5,
mdl-1, mfb-1, mgl-2, mig-39, miz-1, mlk-1, ncr-1, ncs-2, ndrr-2, nep-21, nep-26, nhr-1, nhr-100, nhr-103, nhr-120, nhr-126, nhr-138, nhr-14, nhr-144, nhr-18, nhr-20, nhr-21, nhr-3, nhr-32, nhr-4,
nhr-40, nhr-42, nhr-45, nhr-46, nhr-49, nhr-6, nhr-88, nhr-96, nipi-3, nlp-8, nrx-1, olrn-1, pde-3, pef-1, pkc-1, plc-1, pmk-3, ppm-2, pry-1, ptp-1, ptp-3, R05G6.10, R07G3.8, rbf-1, rig-1,
rskn-2, scrm-1, seb-3, sek-1, sem-4, sma-9, snx-27, soc-2, sod-4, syd-1, syd-9, syx-2, T01E8.1, T12A7.2, T13H5.1, T14B1.1, T19D12.6, tax-6, tli-1, tmbi-4, tmem-184, toe-4, tpa-1, tpra-1, tps-1,
trk-1, ttyh-1, twk-7, txt-19, unc-108, unc-13, unc-14, unc-18, unc-2, unc-36, unc-43, unc-53, unc-64, unc-83, unc-94, unk-1, vhp-1, vps-32.1, Y43F8C.3, Y44A6C.1, Y55B1BL.1, Y9C2UA.1, ZC443.3, zfp-1, ZK154.6
